Organism: Mus musculus
Source: Mouse Genome Informatics, Mammalian Phenotype annotations of single-gene genotypes

Genes whose perturbation gives this phenotype (55):
- Arid5b (AT-rich interaction domain 5B): Arid5b<tm1Whit>/Arid5b<tm1Whit> PMID:24276541
- Cant1 (calcium activated nucleotidase 1): Cant1<tm1.2Aros>/Cant1<tm1.2Aros> PMID:30439444
- Cav1 (caveolin 1, caveolae protein): Cav1<tm1Mls>/Cav1<tm1Mls> PMID:16995819
- Cbs (cystathionine beta-synthase): Cbs<tm1Unc>/Cbs<tm1Unc> PMID:15622513
- cby (chubby): cby/cby PMID:3571949
- Ccn2 (cellular communication network factor 2): Ccn2<tm1Kml>/Ccn2<tm1Kml> PMID:12736220
- Chst11 (carbohydrate sulfotransferase 11): Chst11<Gt(PT-1)1Wran>/Chst11<Gt(PT-1)1Wran> PMID:16079159
- Chsy1 (chondroitin sulfate synthase 1): Chsy1<tm1Lex>/Chsy1<tm1Lex> PMID:22280990
- Col2a1 (collagen, type II, alpha 1): Col2a1<tm1Prc>/Col2a1<tm1Prc> PMID:11680679
- Csf1 (colony stimulating factor 1 (macrophage)): Csf1<op>/Csf1<op> PMID:1887865
- Dmp1 (dentin matrix protein 1): Dmp1<tm1Mis>/Dmp1<tm1Mis> PMID:14514755
- Dusp6 (dual specificity phosphatase 6): Dusp6<tm1Sms>/Dusp6<tm1Sms> PMID:17164422
- Dym (dymeclin): Dym<Gt(GTR1.3)1Rul>/Dym<Gt(GTR1.3)1Rul> PMID:18852472
- Fgf23 (fibroblast growth factor 23): Fgf23<tm1Sliu>/Fgf23<tm1Sliu> PMID:16449303
- Fgfr3 (fibroblast growth factor receptor 3): Fgfr3<tm1Dor>/Fgfr3<tm1Dor> PMID:8630492; Fgfr3<tm1.1Iwa>/Fgfr3<+> PMID:11406607; Fgfr3<tm4.1Cxd>/Fgfr3<+> PMID:10861287; 5 more
- Fos (Fos proto-oncogene, AP-1 transcription factor subunit): Fos<tm1Wag>/Fos<tm1Wag> PMID:1465144
- Ggt1 (gamma-glutamyltransferase 1): Ggt1<dwg>/Ggt1<dwg> PMID:19760322
- Ghr (growth hormone receptor): Ghr<tm1Arge>/Ghr<tm1Arge> PMID:11133160
- Hapln1 (hyaluronan and proteoglycan link protein 1): Hapln1<tm1Nid>/Hapln1<tm1Nid> PMID:9988279
- Hdac4 (histone deacetylase 4): Hdac4<tm1Eno>/Hdac4<tm1Eno> PMID:15537544
- Hspg2 (perlecan (heparan sulfate proteoglycan 2)): Hspg2<tm1Nid>/Hspg2<tm1Nid> PMID:10545953; Hspg2<tm1Ref>/Hspg2<tm1Ref> PMID:10579729; Hspg2<tm1.1Rdgr>/Hspg2<tm1.1Rdgr> PMID:17213231
- Idua (iduronidase, alpha-L): Idua<tm1Clk>/Idua<tm1Clk> PMID:9660052
- Ift80 (intraflagellar transport 80): Ift80<Gt(AN0245)Wtsi>/Ift80<Gt(AN0245)Wtsi> PMID:21227999
- Igf1 (insulin-like growth factor 1): Igf1<tm1Arge>/Igf1<tm1Arge> PMID:11133160
- Irs1 (insulin receptor substrate 1): Irs1<tm1Tka>/Irs1<tm1Tka> PMID:14736890
- Kat6b (K(lysine) acetyltransferase 6B): Kat6b<Gt(pKC199)1Pgr>/Kat6b<Gt(pKC199)1Pgr> PMID:21804188
- Lep (leptin): Lep<ob>/Lep<ob> PMID:16039170
- Lgals3 (lectin, galactose binding, soluble 3): Lgals3<tm1Poi>/Lgals3<tm1Poi> PMID:11133164
- Matn3 (matrilin 3): Matn3<tm1Mbri>/Matn3<tm1Mbri> PMID:17517694
- Mmp13 (matrix metallopeptidase 13): Mmp13<tm1Smk>/Mmp13<tm1Smk> PMID:15563592
- Mmp9 (matrix metallopeptidase 9): Mmp9<tm1Tvu>/Mmp9<tm1Tvu> PMID:9590175
- Msx2 (msh homeobox 2): Msx2<tm1Rilm>/Msx2<tm1Rilm> PMID:10742104
- Ncdn (neurochondrin): Ncdn<tm1Afu>/Ncdn<+> PMID:14559245
- Nfix (nuclear factor I/X): Nfix<tm1Aes>/Nfix<tm1Aes> PMID:17353270
- Nlrp3 (NLR family, pyrin domain containing 3): Nlrp3<tm3.1Hhf>/Nlrp3<+> PMID:22558291
- Npr2 (natriuretic peptide receptor 2): Npr2<pwe>/Npr2<pwe> PMID:23065701
- P3h1 (prolyl 3-hydroxylase 1): P3h1<tm1Dgen>/P3h1<tm1Dgen> PMID:20363744
- Papss2 (3'-phosphoadenosine 5'-phosphosulfate synthase 2): Papss2<bm>/Papss2<bm> PMID:6151297
- Phex (phosphate regulating endopeptidase homolog, X-linked): Phex<Hyp>/Y PMID:16449303
- Pkdcc (protein kinase domain containing, cytoplasmic): Pkdcc<tm1Hssk>/Pkdcc<tm1Hssk> PMID:19097194
- Prkg2 (protein kinase, cGMP-dependent, type II): Prkg2<tm1Pfe>/Prkg2<tm1Pfe> PMID:8953039
- Prrx1 (paired related homeobox 1): Prrx1<tm1Bhr>/Prrx1<tm1Bhr> PMID:18198333
- Pth1r (parathyroid hormone 1 receptor): Pth1r<tm1Hmk>/Pth1r<tm3Hmk> PMID:12050144
- Pthlh (parathyroid hormone-like peptide): Pthlh<tm1Hmk>/Pthlh<tm1Hmk> PMID:11994406; Pthlh<tm1Fbe>/Pthlh<tm1Fbe> PMID:14751559
- Runx2 (runt related transcription factor 2): Runx2<tm1Mjo>/Runx2<tm1Mjo> PMID:20181744
- Scube2 (signal peptide, CUB domain, EGF-like 2): Scube2<tm1.1Rbya>/Scube2<tm1.1Rbya> PMID:25639508
- Slc26a2 (solute carrier family 26 (sulfate transporter), member 2): Slc26a2<tm1Aros>/Slc26a2<tm1Aros> PMID:15703192
- Slc39a13 (solute carrier family 39 (metal ion transporter), member 13): Slc39a13<tm1Thir>/Slc39a13<tm1Thir> PMID:18985159
- Smarcal1 (SNF2 related chromatin remodeling ATPase like 1): Smarcal1<tm1.1Cfbo>/Smarcal1<tm1.1Cfbo> PMID:22378147
- Tcirg1 (T cell, immune regulator 1, ATPase, H+ transporting, lysosomal V0 protein A3): Tcirg1<oc>/Tcirg1<oc> PMID:3976544; Tcirg1<tm1Ypl>/Tcirg1<tm1Ypl> PMID:10581033
- Thrb (thyroid hormone receptor beta): Thrb<tm1.1Syc>/Thrb<tm1.1Syc> PMID:12677005
- Tle4 (transducin-like enhancer of split 4): Tle4<tm1.2Dasw>/Tle4<tm1.2Dasw> PMID:25153823
- Tnfrsf11a (tumor necrosis factor receptor superfamily, member 11a, NFKB activator): Tnfrsf11a<del8>/Tnfrsf11a<del8> PMID:15355564
- Tnni2 (troponin I, skeletal, fast 2): Tnni2<tm1Sgao>/Tnni2<+> PMID:25340332
- Vdr (vitamin D (1,25-dihydroxyvitamin D3) receptor): Vdr<tm1Ska>/Vdr<tm1Ska> PMID:9241280

Further genes annotated to more specific terms (57):
- Acp5 (acid phosphatase 5, tartrate resistant)
- Adam17 (a disintegrin and metallopeptidase domain 17)
- Adamts10 (ADAM metallopeptidase with thrombospondin type 1 motif 10)
- Adamts17 (ADAM metallopeptidase with thrombospondin type 1 motif 17)
- Adamtsl2 (ADAMTS-like 2)
- Asap1 (ArfGAP with SH3 domain, ankyrin repeat and PH domain1)
- can (cartilage anomaly)
- Casr (calcium-sensing receptor)
- Chd4 (chromodomain helicase DNA binding protein 4)
- Col10a1 (collagen, type X, alpha 1)
- Creb3l2 (cAMP responsive element binding protein 3-like 2)
- Csf1r (colony stimulating factor 1 receptor)
- Csgalnact1 (chondroitin sulfate N-acetylgalactosaminyltransferase 1)
- Egr2 (early growth response 2)
- Evc (EvC ciliary complex subunit 1)
- Evc2 (EvC ciliary complex subunit 2)
- Fgf18 (fibroblast growth factor 18)
- Fgf21 (fibroblast growth factor 21)
- Fgfr2 (fibroblast growth factor receptor 2)
- Flnb (filamin, beta)
- Fosl2 (fos-like antigen 2)
- Foxc1 (forkhead box C1)
- Galns (galactosamine (N-acetyl)-6-sulfatase)
- Ifitm5 (interferon induced transmembrane protein 5)
- Ihh (Indian hedgehog)
- Intu (inturned planar cell polarity protein)
- Itga10 (integrin, alpha 10)
- Kdm6b (KDM1 lysine (K)-specific demethylase 6B)
- Kl (klotho)
- Ltbp3 (latent transforming growth factor beta binding protein 3)
- Mex3c (mex3 RNA binding family member C)
- Mgp (matrix Gla protein)
- Mir140 (microRNA 140)
- Mitf (melanogenesis associated transcription factor)
- Mmp14 (matrix metallopeptidase 14 (membrane-inserted))
- Nppc (natriuretic peptide type C)
- Npr3 (natriuretic peptide receptor 3)
- Pitx1 (paired-like homeodomain transcription factor 1)
- Pkd1 (polycystin 1, transient receptor potential channel interacting)
- Prkar1a (protein kinase, cAMP dependent regulatory, type I, alpha)
- Prkcd (protein kinase C, delta)
- Pth (parathyroid hormone)
- Rgs10 (regulator of G-protein signalling 10)
- Ror2 (receptor tyrosine kinase-like orphan receptor 2)
- Sik3 (SIK family kinase 3)
- Slc10a7 (solute carrier family 10 (sodium/bile acid cotransporter family), member 7)
- Smad3 (SMAD family member 3)
- Smpd3 (sphingomyelin phosphodiesterase 3, neutral)
- Snap25 (synaptosomal-associated protein 25)
- Socs2 (suppressor of cytokine signaling 2)
- Sox9 (SRY (sex determining region Y)-box 9)
- Spred2 (sprouty-related EVH1 domain containing 2)
- Thra (thyroid hormone receptor alpha)
- Tnfsf11 (tumor necrosis factor (ligand) superfamily, member 11)
- tsl
- Twsg1 (twisted gastrulation BMP signaling modulator 1)
- Xylt1 (xylosyltransferase 1)

Phenotype: abnormal long bone hypertrophic chondrocyte zone
anomaly of the layer of the epiphyseal plate of a long bone where chondrocytes mature and enlarge
Identifier: MP:0000165
Parent terms: is a abnormal cartilage development; is a abnormal long bone epiphyseal plate morphology
Child terms with annotated genes: increased width of hypertrophic chondrocyte zone (39); decreased width of hypertrophic chondrocyte zone (44)
